Transcription factor: ETS1 (ETS proto-oncogene 1, transcription factor)
Species: Homo sapiens
Database: ChEA3, Enrichr query co-occurrence library
Content: the 300 genes that most often appear with the factor in gene lists submitted for enrichment analysis

Co-occurring genes (299):
JUN, PXDN, EGR1, BHLHE40, NCOA3, CD44, MYC, FOS, TGFBR2, THBS1, CAV1, DLEC1, DUSP6, CDKN1A, CXCR4, CCND1, VIM, KLF6, TNFAIP3, SMIM29, KLF4, COL4A1, AURKB, SMAD3, SGK1,
ARL4C, RUNX1, ANXA1, LRIG1, DDIT4, DDR2, FN1, HOOK2, FLI1, DUSP12, SERPINE1, IRF1, MSN, ANXA2, CCN1, BCL2, EPAS1, NR3C1, ICAM1, CDK6, STAT1, NRP1, NFKBIA, CEBPB, ATF3,
COL4A2, ZEB2, CCND2, IER3, EMP1, IGFBP3, FYN, TINAGL1, TGFBI, TRAF3, ZFP36L1, RGS2, MEF2C, PRDM1, CCN2, GADD45B, TCF7L2, AHNAK, SPARC, MYH9, ELK3, PRKCH, JUNB, IL7R, LGALS1,
HIF1A, FHL2, AKAP12, FOSL1, S1PR1, PLAUR, AXL, ID3, NDRG1, ID2, PHLDA1, LEF1, ETS2, ARHGDIB, CEBPD, TGM2, DPYSL2, PIK3R1, GATD3, ZFP36, SOCS3, KLF2, GADD45A, PTPRC, TIMP2,
PRNP, TIMP3, PTGS2, TXNIP, EGFR, DUSP5, IGFBP4, FOSL2, MMP2, ITGB1, CCL2, VEGFA, ITGA6, PLAU, CTSC, NEDD9, STAT3, NFKB1, ADAMTS1, HMOX1, EDN1, DAB2, TNC, CEMIP2, KDR,
RAC2, BIRC3, FLT1, ADAM19, ARID5B, FXYD5, MAF, RHOB, ITM2C, BTG1, TGFBR3, ACTN1, PDGFRB, COL1A1, PLK2, TOX4, JAG1, NOTCH1, CNTN1, GJA1, BTG2, NELL2, PTP4A3, PMAIP1, NT5E,
SERPINB8, SLC2A3, TSC22D3, CXCL12, BCL6, SATB1, EBF1, ZFP36L2, IGFBP7, IFITM3, DUSP4, TAGLN2, SERPINH1, S100A4, LAPTM5, MCL1, COTL1, FBN1, GBP2, ANXA3, LAMC1, CRIM1, HMGA2, PLPPR3, IRS2,
SMAD7, NID1, HHAT, ERRFI1, LYN, B2M, TM4SF1, PRSS23, SERPINE2, F2R, CITED2, ITGB2, ACTB, SRGN, IKZF1, CXCL10, RORA, TRIB1, COL5A1, FSTL1, SOX4, TPM1, VCAN, POLR1G, SLC7A5,
MARCKS, AHR, CLIC4, ABCA1, ADM, PKN1, FOXO1, BACH2, PDE4B, PXMP2, COL1A2, GSN, TRIB2, HBEGF, ZEB1, SNAI2, PMEPA1, EFNB2, CXXC1, S100A10, TNS3, HOOK1, FOXP1, IL6ST, EPHA2,
ADGRE5, ABLIM1, FRMD6, SLC2A1, EMP3, APP, GATA3, FOXO3, PDPK1, NFKBIZ, CD83, S100A6, MYOF, GNG11, MYLK, ID1, CALD1, CSF1, CNN2, BASP1, CORO1A, EFNA2, RAB31, ITGA4, TAGLN,
MYO10, CYP1B1, CAV2, RUNX2, IL1B, FNDC3B, PLPP3, FLNB, CD74, RFTN1, IRF8, SLFN5, MAFF, IFITM1, CSRP1, CD93, RND3, MGLL, LONP1, VCAM1, FSCN1, CAVIN1, ADD3, NIBAN1, IQGAP1,
TNFRSF1B, MYL9, TNFAIP2, CD9, CCL5, PLXND1, RBMS1, NR2F2, RAI14, ACTA2, MAP4K4, WIPF1, CELF2, SDC4, LGALS3, PHLDB2, TIMP1, FLNA, TUBB6, IFIT3, ITGA5, SULF2, IGF1R, PFKFB3
